Organism: Homo sapiens
Source: Harmonizome dataset OMIM Gene-Disease Associations
Set type: phenotype
Association: gene-phenotype associations by literature evidence for phenotype-causing gene mutations
Measurement: association by literature curation

Genes (1):
SRD5A2

Gene list: pseudovaginal perineoscrotal hypospadias
46, XY disorder of sex development (DSD; see this term) due to 5-alpha-reductase 2 (SRD5A2) deficiency is a disorder of sex development due to a defect in testosterone (T) metabolism resulting in incomplete intrauterine masculinization. Patients present an ambiguous external genitalia which varies from a female with a blind vaginal pouch to a fully male phenotype with pseudovaginal posterior hypospadias (see this term) or only micropenis. (Orphanet Rare Disease Ontology, Orphanet_753)
Link: http://www.omim.org/entry/264600
